base-degraded thiamin salvage
Saccharomyces cerevisiae, YeastCyc, ConsensusPathDB

Genes (1):
- THI20 (trifunctional hydroxymethylpyrimidine kinase/phosphomethylpyrimidine kinase/thiaminase)
